# hexosyltransferase activity

Organism: Bos taurus
Source: Gene Ontology annotations
Aspect: molecular function
Evidence codes: IEA electronic annotation

Catalysis of the transfer of a hexosyl group from one compound (donor) to another (acceptor).

Genes annotated directly: enables, IEA (29):
B3GNT7, B3GNT2, ABO, B3GALNT2, GGTA1, LOC107132045, B3GALT4, B3GNT8, B3GNT3, B3GNT6, A4GALT, ALG8, ALG6, B3GNT5, B4GALNT1, B3GALT2, LARGE1, B4GALNT2, B3GNT9, GBGT1, GLT6D2, B3GALT9, B3GALT6, A4GNT, B3GALT5,
B3GALT1, B3GNT4, GLT6D1, FUT8

Further genes annotated to more specific terms (148):
- A0A3Q1MBJ2
- AGL (amylo-alpha-1, 6-glucosidase, 4-alpha-glucanotransferase)
- ALG1 (ALG1 chitobiosyldiphosphodolichol beta-mannosyltransferase)
- ALG10 (ALG10 alpha-1,2-glucosyltransferase)
- ALG11 (ALG11 alpha-1,2-mannosyltransferase)
- ALG12 (ALG12 alpha-1,6-mannosyltransferase)
- ALG2 (ALG2 alpha-1,3/1,6-mannosyltransferase)
- ALG3 (ALG3 alpha-1,3- mannosyltransferase)
- ALG5 (ALG5 dolichyl-phosphate beta-glucosyltransferase)
- ALG9 (ALG9 alpha-1,2-mannosyltransferase)
- B3GAT1 (beta-1,3-glucuronyltransferase 1)
- B3GAT2 (beta-1,3-glucuronyltransferase 2)
- B3GAT3 (beta-1,3-glucuronyltransferase 3)
- B3GLCT (beta 3-glucosyltransferase)
- B4GALNT3 (beta-1,4-N-acetyl-galactosaminyltransferase 3)
- B4GALNT4 (beta-1,4-N-acetyl-galactosaminyltransferase 4)
- B4GALT1 (beta-1,4-galactosyltransferase 1)
- B4GALT2 (beta-1,4-galactosyltransferase 2)
- B4GALT3 (beta-1,4-galactosyltransferase 3)
- B4GALT4 (beta-1,4-galactosyltransferase 4)
- B4GALT5 (beta-1,4-galactosyltransferase 5)
- B4GALT6 (beta-1,4-galactosyltransferase 6)
- B4GAT1 (beta-1,4-glucuronyltransferase 1)
- C1GALT1 (core 1 synthase, glycoprotein-N-acetylgalactosamine 3-beta-galactosyltransferase 1)
- CHPF (chondroitin polymerizing factor)
- CHPF2 (chondroitin polymerizing factor 2)
- CHSY1 (chondroitin sulfate synthase 1)
- CHSY3 (chondroitin sulfate synthase 3)
- COLGALT1 (collagen beta(1-O)galactosyltransferase 1)
- COLGALT2 (collagen beta(1-O)galactosyltransferase 2)
- CSGALNACT1 (chondroitin sulfate N-acetylgalactosaminyltransferase 1)
- CSGALNACT2 (chondroitin sulfate N-acetylgalactosaminyltransferase 2)
- DERPC (DERPC proline and glycine rich nuclear protein)
- DPM1 (dolichyl-phosphate mannosyltransferase subunit 1, catalytic)
- DPY19L1 (dpy-19 like C-mannosyltransferase 1)
- DPY19L2 (dpy-19 like 2)
- DPY19L3 (dpy-19 like C-mannosyltransferase 3)
- E1B8W6
- EOGT (EGF domain specific O-linked N-acetylglucosamine transferase)
- EXT1 (exostosin glycosyltransferase 1)
- EXT2 (exostosin glycosyltransferase 2)
- EXTL1 (exostosin like glycosyltransferase 1)
- EXTL2 (exostosin like glycosyltransferase 2)
- EXTL3 (exostosin like glycosyltransferase 3)
- F6QK68
- FUT1 (fucosyltransferase 1)
- FUT2 (fucosyltransferase 2)
- FUT2B (fucosyltransferase 2B)
- FUT4 (fucosyltransferase 4)
- FUT6 (fucosyltransferase 6)
- FUT7 (fucosyltransferase 7)
- FUT9 (fucosyltransferase 9)
- GALNT1 (polypeptide N-acetylgalactosaminyltransferase 1)
- GALNT10 (polypeptide N-acetylgalactosaminyltransferase 10)
- GALNT11 (polypeptide N-acetylgalactosaminyltransferase 11)
- GALNT12 (polypeptide N-acetylgalactosaminyltransferase 12)
- GALNT13 (polypeptide N-acetylgalactosaminyltransferase 13)
- GALNT14 (polypeptide N-acetylgalactosaminyltransferase 14)
- GALNT15 (polypeptide N-acetylgalactosaminyltransferase 15)
- GALNT16 (polypeptide N-acetylgalactosaminyltransferase 16)
- GALNT17 (polypeptide N-acetylgalactosaminyltransferase 17)
- GALNT18 (polypeptide N-acetylgalactosaminyltransferase 18)
- GALNT2 (polypeptide N-acetylgalactosaminyltransferase 2)
- GALNT3 (polypeptide N-acetylgalactosaminyltransferase 3)
- GALNT5 (polypeptide N-acetylgalactosaminyltransferase 5)
- GALNT6 (polypeptide N-acetylgalactosaminyltransferase 6)
- GALNT7 (polypeptide N-acetylgalactosaminyltransferase 7)
- GALNT8 (polypeptide N-acetylgalactosaminyltransferase 8)
- GALNT9 (polypeptide N-acetylgalactosaminyltransferase 9)
- GALNTL6 (polypeptide N-acetylgalactosaminyltransferase like 6)
- GBA1 (glucosylceramidase beta 1)
- GBA2 (glucosylceramidase beta 2)
- GBE1 (1,4-alpha-glucan branching enzyme 1)
- GCNT1 (glucosaminyl (N-acetyl) transferase 1)
- GCNT2 (glucosaminyl (N-acetyl) transferase 2)
- GCNT3 (glucosaminyl (N-acetyl) transferase 3, mucin type)
- GCNT4 (glucosaminyl (N-acetyl) transferase 4)
- GLT8D1 (glycosyltransferase 8 domain containing 1)
- GLT8D2 (glycosyltransferase 8 domain containing 2)
- GYG1 (glycogenin 1)
- GYG2 (glycogenin 2)
- GYS1 (glycogen synthase 1)
- GYS2 (glycogen synthase 2)
- HAS1 (hyaluronan synthase 1)
- HAS2 (hyaluronan synthase 2)
- HAS3 (hyaluronan synthase 3)
- HEXA (hexosaminidase subunit alpha)
- LALBA (lactalbumin alpha)
- LARGE2 (LARGE xylosyl- and glucuronyltransferase 2)
- LFNG (LFNG O-fucosylpeptide 3-beta-N-acetylglucosaminyltransferase)
- LOC100138004 (UDP-glucuronosyltransferase 2B31)
- LOC100138908 (UDP-glucuronosyltransferase 2B4)
- LOC100140261 (UDP-glucuronosyltransferase 2B17)
- LOC100296421 (UDP-glucuronosyltransferase 2B4)
- LOC525484 (UDP-glucuronosyltransferase 3A1)
- LOC530553 (UDP-glucuronosyltransferase 2C1)
- LOC540544 (UDP-glucuronosyltransferase 2B17)
- LOC615303 (UDP-glucuronosyltransferase 2B4)
- LOC781988 (uncharacterized LOC781988)
- MFNG (MFNG O-fucosylpeptide 3-beta-N-acetylglucosaminyltransferase)
- MGAT1 (alpha-1,3-mannosyl-glycoprotein 2-beta-N-acetylglucosaminyltransferase)
- MGAT2 (alpha-1,6-mannosyl-glycoprotein 2-beta-N-acetylglucosaminyltransferase)
- MGAT3 (beta-1,4-mannosyl-glycoprotein 4-beta-N-acetylglucosaminyltransferase)
- MGAT4A (alpha-1,3-mannosyl-glycoprotein 4-beta-N-acetylglucosaminyltransferase A)
- MGAT4B (alpha-1,3-mannosyl-glycoprotein 4-beta-N-acetylglucosaminyltransferase B)
- MGAT4C (MGAT4 family member C)
- MGAT4D (MGAT4 family member D)
- MGAT4E (MGAT4 family member E)
- MGAT4F (MGAT4 family member F)
- MGAT5 (alpha-1,6-mannosylglycoprotein 6-beta-N-acetylglucosaminyltransferase)
- MGAT5B (alpha-1,6-mannosylglycoprotein 6-beta-N-acetylglucosaminyltransferase B)
- OGT (O-linked N-acetylglucosamine (GlcNAc) transferase)
- PIGA (phosphatidylinositol glycan anchor biosynthesis class A)
- PIGB (phosphatidylinositol glycan anchor biosynthesis class B)
- PIGM (phosphatidylinositol glycan anchor biosynthesis class M)
- PIGV (phosphatidylinositol glycan anchor biosynthesis class V)
- PIGZ (phosphatidylinositol glycan anchor biosynthesis class Z)
- PLOD3 (procollagen-lysine,2-oxoglutarate 5-dioxygenase 3)
- POFUT1 (protein O-fucosyltransferase 1)
- POFUT2 (protein O-fucosyltransferase 2)
- POFUT3 (protein O-fucosyltransferase 3)
- POFUT4 (protein O-fucosyltransferase 4)
- POGLUT1 (protein O-glucosyltransferase 1)
- POGLUT2 (protein O-glucosyltransferase 2)
- POMGNT1 (protein O-linked mannose N-acetylglucosaminyltransferase 1 (beta 1,2-))
- POMGNT2 (protein O-linked mannose N-acetylglucosaminyltransferase 2 (beta 1,4-))
- POMT1 (protein O-mannosyltransferase 1)
- POMT2 (protein O-mannosyltransferase 2)
- PYGB (glycogen phosphorylase B)
- PYGL (glycogen phosphorylase L)
- PYGM (glycogen phosphorylase, muscle associated)
- QTMAN (queuosine-tRNA mannosyltransferase)
- RFNG (RFNG O-fucosylpeptide 3-beta-N-acetylglucosaminyltransferase)
- STT3A (STT3 oligosaccharyltransferase complex catalytic subunit A)
- STT3B (STT3 oligosaccharyltransferase complex catalytic subunit B)
- TMEM260 (transmembrane protein 260)
- TMTC1 (transmembrane O-mannosyltransferase targeting cadherins 1)
- TMTC2 (transmembrane O-mannosyltransferase targeting cadherins 2)
- TMTC3 (transmembrane O-mannosyltransferase targeting cadherins 3)
- TMTC4 (transmembrane O-mannosyltransferase targeting cadherins 4)
- UGCG (UDP-glucose ceramide glucosyltransferase)
- UGGT1 (UDP-glucose glycoprotein glucosyltransferase 1)
- UGGT2 (UDP-glucose glycoprotein glucosyltransferase 2)
- UGT1A1 (UDP glucuronosyltransferase family 1 member A1)
- UGT2A1 (UDP glucuronosyltransferase family 2 member A1 complex locus)
- UGT2B10 (UDP glucuronosyltransferase 2 family, polypeptide B10)
- UGT3A2 (UDP glycosyltransferase family 3 member A2)
- UGT8 (UDP glycosyltransferase 8)

Identifier: GO:0016758
Synonyms: transferase activity, transferring hexosyl groups
Parent terms: is a glycosyltransferase activity
Child terms with annotated genes: mannosyltransferase activity (22); 1,4-alpha-glucan branching enzyme activity (1); 4-alpha-glucanotransferase activity (1); oligosaccharyl transferase activity (2); 1,4-alpha-oligoglucan phosphorylase activity (3); acetylglucosaminyltransferase activity (39); acetylgalactosaminyltransferase activity (27); galactosyltransferase activity (18); fucosyltransferase activity (12); peptidoglycan glycosyltransferase activity (1); glucuronosyltransferase activity (26); glucosyltransferase activity (21); hyaluronan synthase activity (4)
